# NuA4 histone acetyltransferase complex

Organism: Homo sapiens
Source: miEAA, miRPathDB GO Cellular component mature

microRNAs (1):
- hsa-miR-382-3p
